Organism: Xenopus tropicalis
Source: Gene Ontology annotations
Aspect: biological process
Evidence codes: IEA electronic annotation

Genes annotated directly (1):
- urb2 (URB2 ribosome biogenesis 2 homolog): acts upstream of or within, IEA

Further genes annotated to more specific terms (6):
- bcl2l12 (BCL2-like 12 (proline rich))
- eef1e1 (eukaryotic translation elongation factor 1 epsilon 1)
- hapstr1 (HUWE1 associated protein modifying stress responses)
- kmt5a (lysine methyltransferase 5A)
- taf3 (TATA-box binding protein associated factor 3)
- triap1 (TP53 regulated inhibitor of apoptosis 1)

GO term: regulation of signal transduction by p53 class mediator
Any process that modulates the frequency, rate or extent of signal transduction by p53 class mediator.
Identifier: GO:1901796
Parent terms: is a regulation of intracellular signal transduction
Regulates: regulates signal transduction by p53 class mediator
Child terms with annotated genes: regulation of DNA damage response, signal transduction by p53 class mediator (2); negative regulation of signal transduction by p53 class mediator (4); positive regulation of signal transduction by p53 class mediator (1); regulation of intrinsic apoptotic signaling pathway by p53 class mediator (2)
